5'-nucleotidase activity (GO:0008253)
Homo sapiens, miEAA, GO Annotations indirect mature

microRNAs (216):
hsa-miR-6516-5p, hsa-miR-335-3p, hsa-miR-122-5p, hsa-miR-6836-3p, hsa-miR-1827, hsa-miR-15a-5p, hsa-miR-595, hsa-miR-5690, hsa-miR-214-5p, hsa-miR-7160-5p, hsa-miR-548e-3p, hsa-miR-548az-3p, hsa-miR-3922-3p, hsa-miR-10a-5p, hsa-miR-4289, hsa-miR-6843-3p, hsa-miR-26b-5p, hsa-miR-6511a-5p, hsa-miR-769-5p, hsa-miR-6734-3p, hsa-miR-6829-3p, hsa-miR-574-5p, hsa-miR-7151-3p, hsa-miR-6500-3p, hsa-miR-320a-3p,
hsa-miR-223-5p, hsa-miR-550a-5p, hsa-miR-144-3p, hsa-miR-192-5p, hsa-miR-4524a-3p, hsa-miR-1910-3p, hsa-miR-6499-3p, hsa-miR-651-3p, hsa-miR-760, hsa-miR-4752, hsa-miR-6746-5p, hsa-miR-6811-3p, hsa-miR-4649-3p, hsa-miR-1271-3p, hsa-miR-582-5p, hsa-miR-34a-3p, hsa-miR-335-5p, hsa-miR-455-5p, hsa-miR-4429, hsa-miR-665, hsa-miR-498-5p, hsa-miR-6867-5p, hsa-miR-3613-3p, hsa-miR-499a-3p, hsa-miR-25-5p,
hsa-miR-21-5p, hsa-miR-548ar-3p, hsa-miR-221-3p, hsa-miR-4265, hsa-miR-6771-3p, hsa-miR-4477b, hsa-miR-5197-5p, hsa-miR-548az-5p, hsa-miR-193b-3p, hsa-miR-378a-5p, hsa-miR-544b, hsa-miR-2681-5p, hsa-miR-548a-3p, hsa-miR-558, hsa-miR-215-5p, hsa-miR-548n, hsa-miR-7977, hsa-miR-3672, hsa-miR-4763-5p, hsa-miR-484, hsa-miR-660-3p, hsa-miR-7847-3p, hsa-miR-6512-5p, hsa-miR-6791-3p, hsa-miR-6727-3p,
hsa-miR-4438, hsa-miR-3934-5p, hsa-miR-18a-3p, hsa-miR-4421, hsa-miR-320e, hsa-miR-23a-5p, hsa-miR-4252, hsa-miR-3614-5p, hsa-miR-4722-3p, hsa-miR-124-3p, hsa-miR-5680, hsa-miR-4487, hsa-miR-548f-3p, hsa-miR-6801-3p, hsa-miR-4731-5p, hsa-miR-206, hsa-miR-16-5p, hsa-miR-1247-3p, hsa-miR-455-3p, hsa-miR-6849-3p, hsa-miR-297, hsa-let-7b-5p, hsa-miR-125a-3p, hsa-miR-4709-5p, hsa-miR-6886-3p,
hsa-miR-6864-3p, hsa-miR-561-3p, hsa-miR-5186, hsa-miR-7110-5p, hsa-miR-7856-5p, hsa-miR-375-3p, hsa-miR-548l, hsa-miR-2355-5p, hsa-miR-422a, hsa-miR-550b-2-5p, hsa-miR-1976, hsa-miR-3973, hsa-miR-3190-5p, hsa-miR-101-3p, hsa-miR-524-5p, hsa-miR-6803-5p, hsa-miR-6729-3p, hsa-miR-5089-5p, hsa-miR-548t-5p, hsa-miR-5571-5p, hsa-miR-613, hsa-miR-548c-3p, hsa-miR-34a-5p, hsa-miR-6869-5p, hsa-miR-4695-5p,
hsa-miR-5699-3p, hsa-miR-483-3p, hsa-miR-8060, hsa-miR-4454, hsa-miR-6746-3p, hsa-miR-6889-3p, hsa-miR-377-5p, hsa-miR-6747-3p, hsa-miR-4257, hsa-miR-4786-5p, hsa-miR-4478, hsa-miR-6508-5p, hsa-miR-503-5p, hsa-miR-6752-3p, hsa-miR-6751-5p, hsa-miR-4722-5p, hsa-miR-658, hsa-miR-6752-5p, hsa-miR-5582-3p, hsa-miR-6771-5p, hsa-miR-4768-3p, hsa-miR-6778-3p, hsa-miR-4322, hsa-miR-23b-5p, hsa-miR-3148,
hsa-miR-6842-5p, hsa-miR-637, hsa-miR-4279, hsa-miR-1295a, hsa-miR-6504-3p, hsa-miR-499b-3p, hsa-miR-3160-3p, hsa-miR-6506-5p, hsa-miR-650, hsa-miR-520d-5p, hsa-miR-4524b-3p, hsa-miR-24-3p, hsa-miR-30a-5p, hsa-miR-661, hsa-miR-155-5p, hsa-miR-764, hsa-miR-6086, hsa-miR-6827-3p, hsa-miR-4485-5p, hsa-miR-6894-3p, hsa-miR-4684-5p, hsa-miR-3929, hsa-miR-34b-3p, hsa-miR-3926, hsa-miR-28-3p,
hsa-miR-485-5p, hsa-miR-550a-3-5p, hsa-miR-320c, hsa-let-7e-5p, hsa-miR-3675-3p, hsa-miR-6881-5p, hsa-miR-320d, hsa-miR-938, hsa-miR-6884-5p, hsa-miR-548at-5p, hsa-miR-2861, hsa-miR-3116, hsa-miR-8067, hsa-miR-4284, hsa-miR-511-3p, hsa-miR-6848-3p, hsa-miR-505-5p, hsa-miR-548s, hsa-miR-1200, hsa-miR-619-5p, hsa-miR-567, hsa-miR-3176, hsa-miR-6835-5p, hsa-miR-4324, hsa-miR-6833-5p,
hsa-miR-6131, hsa-miR-6514-3p, hsa-miR-1227-3p, hsa-miR-320b, hsa-miR-340-3p, hsa-miR-1914-5p, hsa-miR-3667-3p, hsa-miR-92a-3p, hsa-miR-539-5p, hsa-miR-3663-5p, hsa-miR-4537, hsa-miR-2467-3p, hsa-miR-3612, hsa-miR-4296, hsa-miR-1-3p, hsa-miR-423-3p
